# PD148557

Organism: Homo sapiens
Source: Probes & Drugs

Targets (6):
- RAB9A (RAB9A, member RAS oncogene family): biochemical pActivity 6.5
- PHKA2 (phosphorylase kinase regulatory subunit alpha 2): biochemical pActivity 4.85
- RORC (RAR related orphan receptor C): biochemical pActivity 5.1
- NPC1 (NPC intracellular cholesterol transporter 1): biochemical pActivity 6.45
- TP53 (tumor protein p53): biochemical pActivity 5.45
- SMN1 (survival of motor neuron 1, telomeric): biochemical pActivity 6.05
